Human rhinovirus A96 2C
Homo sapiens, Enrichr library Virus-Host PPI P-HIPSTer 2020

Set type: human proteins that interact, or are predicted to interact, with a virus or viral protein
Resource: http://phipster.org/

Genes (23):
PSMC4, BRCA1, YWHAB, TERF1, YWHAE, SRC, PAICS, ATM, YWHAH, YWHAZ, SFN, TAP2, GRB2, TK1, BCS1L, PSMD4, YWHAQ, YWHAG, STAT3, STAT1, TERF2, VCP, FN1
